GO term: regulation of hepatocyte growth factor receptor signaling pathway
Species: Sus scrofa
Database: Gene Ontology annotations
Description: Any process that modulates the frequency, rate or extent of hepatocyte growth factor receptor signaling pathway.
Identifier: GO:1902202
Synonyms: regulation of HGF receptor signaling pathway; regulation of HGF receptor signalling pathway
Parent terms: is a regulation of signal transduction
Regulates: regulates hepatocyte growth factor receptor signaling pathway
Child terms with annotated genes: negative regulation of hepatocyte growth factor receptor signaling pathway (1)
Aspect: biological process
Evidence codes: IBA biological aspect of ancestor; IEA electronic annotation

Genes annotated directly (2):
- MACC1 (MET transcriptional regulator MACC1): involved in, IBA
- PTPN1 (protein tyrosine phosphatase non-receptor type 1): involved in, IEA

Further genes annotated to more specific terms (1):
ADAMTS12
